Organism: Mus musculus
Source: Mouse Genome Informatics, Mammalian Phenotype annotations of single-gene genotypes

Genes whose perturbation gives this phenotype (1):
- Gcm2 (glial cells missing homolog 2): Gcm2<tm1Kry>/Gcm2<tm1Kry> PMID:10910362

Phenotype: decreased activity of parathyroid
reduced function of this paired endocrine gland that normally produces parathyroid hormone (PTH) that regulates calcium and phosphorous metabolism
Identifier: MP:0003433
Synonyms: hypoparathyroidism; reduced activity of parathyroid
Parent terms: is a abnormal parathyroid gland physiology
